Organism: Candida albicans SC5314
Source: Gene Ontology annotations
Aspect: molecular function
Evidence codes: IBA biological aspect of ancestor; ISA sequence alignment

Genes annotated directly (1):
- CAALFM_C107840WA: enables, ISA PMID:17425674; IBA

GO term: nicotinate-nucleotide diphosphorylase (carboxylating) activity
Catalysis of the reaction: CO2 + diphosphate + nicotinate D-ribonucleotide = 5-phospho-alpha-D-ribose 1-diphosphate + 2 H+ + quinolinate.
Identifier: GO:0004514
Synonyms: nicotinate-nucleotide pyrophosphorylase (carboxylating) activity
Parent terms: is a pentosyltransferase activity
